beta-1 adrenergic receptor binding
Rattus norvegicus, Gene Ontology annotations

Binding to a beta-1 adrenergic receptor.

Identifier: GO:0031697
Parent terms: is a adrenergic receptor binding
Aspect: molecular function
Evidence codes: IBA biological aspect of ancestor; IMP mutant phenotype; IPI physical interaction; ISO sequence orthology; ISS sequence or structural similarity

Genes annotated directly (4):
- Dlg4 (discs large MAGUK scaffold protein 4): enables, IPI with UniProtKB:P08588 PMID:11526121
- Magi2 (membrane associated guanylate kinase, WW and PDZ domain containing 2): enables, ISS; IBA; ISO
- Rapgef2 (Rap guanine nucleotide exchange factor 2): enables, ISS; ISO
- Sh3gl1 (SH3 domain containing GRB2 like 1, endophilin A2): enables, IMP PMID:22750032
